GO term: positive regulation of interleukin-2 production
Species: Gallus gallus
Database: Gene Ontology annotations
Description: Any process that activates or increases the frequency, rate, or extent of interleukin-2 production.
Identifier: GO:0032743
Synonyms: positive regulation of IL-2 production; up regulation of interleukin-2 production; up-regulation of interleukin-2 production; upregulation of interleukin-2 production
Parent terms: is a positive regulation of cytokine production; is a regulation of interleukin-2 production
Regulates: positively regulates interleukin-2 production
Aspect: biological process
Evidence codes: IEA electronic annotation; ISS sequence or structural similarity

Genes annotated directly (1):
- ANXA1 (annexin A1): involved in, IEA; ISS

Genes annotated directly: involved in, IEA (12):
- PDE4D (phosphodiesterase 4D)
- RUNX1 (runt-related transcription factor 1)
- PTPRC (protein tyrosine phosphatase, receptor type C)
- PDE4B (phosphodiesterase 4B)
- IRF4 (interferon regulatory factor 4)
- STOML2 (stomatin like 2)
- CARD11 (caspase recruitment domain family member 11)
- TRAF2 (TNF receptor associated factor 2)
- PCASP1 (paracaspase 1)
- SPTBN1 (spectrin beta, non-erythrocytic 1)
- TRAF6 (TNF receptor associated factor 6)
- CD28 (CD28 molecule)
